Organism: Rattus norvegicus
Source: miRDB v6.0
Method: targets predicted by MirTarget, scored from 50 to 100; a score above 80 is most likely real

Predicted targets, score 80 to 90 (43):
- Adck2 (aarF domain containing kinase 2)
- Ap2m1 (adaptor related protein complex 2 subunit mu 1)
- Azin1 (antizyme inhibitor 1)
- Bpnt2 (3'(2'), 5'-bisphosphate nucleotidase 2)
- C1qtnf3 (C1q and TNF related 3)
- Calcr (calcitonin receptor)
- Celf5 (CUGBP, Elav-like family member 5)
- Clasp2 (cytoplasmic linker associated protein 2)
- Cpd (carboxypeptidase D)
- Ctcf (CCCTC-binding factor)
- Dpysl2 (dihydropyrimidinase-like 2)
- Dusp3 (dual specificity phosphatase 3)
- Elavl4 (ELAV like RNA binding protein 4)
- Emp2 (epithelial membrane protein 2)
- Fbxl22 (F-box and leucine-rich repeat protein 22)
- Il22ra2 (interleukin 22 receptor subunit alpha 2)
- Lin54 (lin-54 DREAM MuvB core complex component)
- Luzp1 (leucine zipper protein 1)
- Macir (macrophage immunometabolism regulator)
- Man2a1 (mannosidase, alpha, class 2A, member 1)
- Mycbp (Myc binding protein)
- Neto1 (neuropilin and tolloid like 1)
- Nudt4 (nudix hydrolase 4)
- Pgcka1 (PDCD10 and GCKIII kinases associated 1)
- Pim2 (Pim-2 proto-oncogene, serine/threonine kinase)
- Pom121 (POM121 transmembrane nucleoporin)
- Pou2af1 (POU class 2 homeobox associating factor 1)
- Ppat (phosphoribosyl pyrophosphate amidotransferase)
- Ppp2r2b (protein phosphatase 2, regulatory subunit B, beta)
- Rab30 (RAB30, member RAS oncogene family)
- Rbm14 (RNA binding motif protein 14)
- Sertad1 (SERTA domain containing 1)
- Slc31a2 (solute carrier family 31 member 2)
- Sorcs3 (sortilin-related VPS10 domain containing receptor 3)
- Spink13 (serine peptidase inhibitor Kazal type 13)
- Sypl2 (synaptophysin-like 2)
- Tal1 (TAL bHLH transcription factor 1, erythroid differentiation factor)
- Ube2e3 (ubiquitin-conjugating enzyme E2E 3)
- Unc5c (unc-5 netrin receptor C)
- Urb1 (URB1 ribosome biogenesis factor)
- Ywhaq (tyrosine 3-monooxygenase/tryptophan 5-monooxygenase activation protein, theta)
- Zfp799 (zinc finger protein 799)
- Zmym4 (zinc finger MYM-type containing 4)

Predicted targets, score 90 to 100 (14):
Bcl6, Cast, Csn2, Dhdds, Dpys, Dusp6, Hr, Lgi3, Pbx1, Tfrc, Ube2q1, Uri1, Vezf1, Vps4b

microRNA: rno-miR-186-3p
